GO term: isocitrate dehydrogenase (NADP+) activity
Species: Homo sapiens
Database: Gene Ontology annotations
Description: Catalysis of the reaction: isocitrate + NADP+ = 2-oxoglutarate + CO2 + NADPH.
Identifier: GO:0004450
Synonyms: isocitrate (NADP) dehydrogenase activity; isocitrate (nicotinamide adenine dinucleotide phosphate) dehydrogenase activity; isocitrate dehydrogenase (NADP) activity; isocitrate dehydrogenase (NADP-dependent) activity; isocitrate:NADP+ oxidoreductase (decarboxylating); NADP isocitric dehydrogenase activity
Parent terms: is a isocitrate dehydrogenase [NAD(P)+] activity
Aspect: molecular function
Evidence codes: IBA biological aspect of ancestor; IDA direct assay; IEA electronic annotation; IMP mutant phenotype; ISS sequence or structural similarity

Genes annotated directly (2):
- IDH1 (isocitrate dehydrogenase (NADP(+)) 1): enables, IDA PMID:10521434; IDA PMID:19935646; IDA PMID:20171178; IEA; 1 more
- IDH2 (isocitrate dehydrogenase (NADP(+)) 2): enables, IMP PMID:22416140; IDA PMID:23226729; IEA; ISS; 1 more
